Gene list: RNA polymerase II transcription cofactor activity (GO:0001104)
Species: Caenorhabditis elegans
Database: WormEnrichr library GO Molecular Function 2018
Set type: genes annotated to a Gene Ontology molecular function

Genes (22):
aptf-4, egl-27, pos-1, mdt-8, mdt-17, tcer-1, sma-9, mdt-4, mdt-18, mdt-21, unc-37, aptf-3, pag-3, let-19, unc-130, mdt-10, wbp-2, rgr-1, sin-3, C18B2.4, uri-1, let-49
